microRNA set: GO0050871 positive regulation of b cell activation
Species: Mus musculus
Database: miEAA, miRWalk GO mature

microRNAs (6):
- mmu-miR-124-3p
- mmu-miR-142a-3p
- mmu-miR-21a-5p
- mmu-miR-223-3p
- mmu-miR-30e-5p
- mmu-miR-425-5p
